# protein ubiquitination

Organism: Candida parapsilosis CDC317
Source: Gene Ontology annotations
Aspect: biological process
Evidence codes: IEA electronic annotation

The process in which one or more ubiquitin groups are added to a protein.

Genes annotated directly: acts upstream of or within, IEA (4):
CPAR2_807440, CPAR2_403150, CPAR2_807940, CPAR2_700600

Further genes annotated to more specific terms (1):
CPAR2_806780

Identifier: GO:0016567
Synonyms: protein ubiquitinylation; protein ubiquitylation
Parent terms: is a protein modification by small protein conjugation
Child terms with annotated genes: protein polyubiquitination (1)
